GO term: chromosome passenger complex
Species: Xenopus laevis
Database: Gene Ontology annotations
Description: A eukaryotically conserved protein complex that localizes to kinetochores in early mitosis, the spindle mid-zone in anaphase B and to the telophase midbody. It has been proposed that the passenger complex coordinates various events based on its location to different structures during the course of mitosis. Complex members include the BIR-domain-containing protein Survivin, Aurora kinase, INCENP and Borealin.
Identifier: GO:0032133
Synonyms: chromosomal passenger complex; CPC complex
Parent terms: is a microtubule associated complex
Aspect: cellular component
Evidence codes: IPI physical interaction; ISS sequence or structural similarity

Genes annotated directly (9):
- incenp.L (inner centromere protein L homeolog): part of, IPI with birc5l.S PMID:12221116; IPI with birc5l.S PMID:12464631; IPI with cdca8.L PMID:15260989; IPI with cdca9.S PMID:15260989; 6 more
- cdca9.S (cell division cycle associated 9 S homeolog): part of, IPI with incenp.L PMID:15260989; IPI with cdca8.L PMID:15260989; IPI with aurkb.L PMID:15260989; IPI with birc5l.S PMID:15260989; 5 more
- cdca8.L (cell division cycle associated 8 L homeolog): part of, IPI with incenp.L PMID:15260989; IPI with cdca9.S PMID:15260989; IPI with incenp.L PMID:17199039; IPI with cdca9.S PMID:17199039; 3 more
- birc5l.S (baculoviral IAP repeat-containing 5 like S homeolog): part of, IPI with incenp.L PMID:12221116; IPI with aurkb.L PMID:12221116; IPI with incenp.L PMID:12464631; IPI with aurkb.L PMID:12464631; 10 more
- birc5.L (baculoviral IAP repeat containing 5 L homeolog): part of, IPI with incenp.L PMID:17199039; IPI with cdca8.L PMID:17199039; IPI with cdca9.S PMID:17199039; IPI with aurkb.L PMID:17199039; 2 more
- aurkb.S (aurora kinase B S homeolog): part of, ISS
- incenp.S (inner centromere protein S homeolog): part of, ISS
- aurkb.L (aurora kinase B L homeolog): part of, IPI with birc5l.S PMID:12221116; IPI with birc5l.S PMID:12464631; IPI with incenp.L PMID:15260989; IPI with cdca9.S PMID:15260989; 5 more
- birc5l.L (baculoviral IAP repeat-containing 5 like L homeolog): part of, ISS
